microRNA set: insulin receptor substrate binding (GO:0043560)
Species: Mus musculus
Database: miEAA, GO Annotations indirect mature

microRNAs (92):
mmu-let-7b-5p, mmu-miR-103-3p, mmu-miR-1187, mmu-miR-1195, mmu-miR-1198-5p, mmu-miR-129-1-3p, mmu-miR-129-2-3p, mmu-miR-129-5p, mmu-miR-133a-3p, mmu-miR-149-5p, mmu-miR-15a-5p, mmu-miR-15b-5p, mmu-miR-16-5p, mmu-miR-17-5p, mmu-miR-181a-5p, mmu-miR-1907, mmu-miR-195a-5p, mmu-miR-1a-3p, mmu-miR-1b-5p, mmu-miR-208a-5p, mmu-miR-223-3p, mmu-miR-24-3p, mmu-miR-291a-3p, mmu-miR-294-3p, mmu-miR-295-3p,
mmu-miR-296-3p, mmu-miR-297a-5p, mmu-miR-297b-3p, mmu-miR-298-5p, mmu-miR-302a-3p, mmu-miR-302b-3p, mmu-miR-302d-3p, mmu-miR-3058-5p, mmu-miR-3060-3p, mmu-miR-3073a-5p, mmu-miR-3082-5p, mmu-miR-3087-3p, mmu-miR-3089-5p, mmu-miR-3095-5p, mmu-miR-30e-5p, mmu-miR-3102-3p, mmu-miR-322-5p, mmu-miR-324-3p, mmu-miR-329-3p, mmu-miR-340-5p, mmu-miR-343, mmu-miR-3470b, mmu-miR-34b-5p, mmu-miR-362-3p, mmu-miR-375-3p,
mmu-miR-381-3p, mmu-miR-3964, mmu-miR-3971, mmu-miR-425-5p, mmu-miR-466a-3p, mmu-miR-466a-5p, mmu-miR-466b-3p, mmu-miR-466c-3p, mmu-miR-466d-3p, mmu-miR-466d-5p, mmu-miR-466e-3p, mmu-miR-466e-5p, mmu-miR-466f-3p, mmu-miR-466i-3p, mmu-miR-466i-5p, mmu-miR-466k, mmu-miR-466l-3p, mmu-miR-466l-5p, mmu-miR-466m-3p, mmu-miR-466o-3p, mmu-miR-466p-3p, mmu-miR-466p-5p, mmu-miR-467f, mmu-miR-467g, mmu-miR-497a-5p,
mmu-miR-503-5p, mmu-miR-511-3p, mmu-miR-5120, mmu-miR-539-3p, mmu-miR-541-5p, mmu-miR-665-3p, mmu-miR-668-3p, mmu-miR-669f-3p, mmu-miR-706, mmu-miR-709, mmu-miR-758-3p, mmu-miR-759, mmu-miR-7b-5p, mmu-miR-804, mmu-miR-873a-5p, mmu-miR-9-5p, mmu-miR-96-3p
